# negative regulation of microtubule polymerization

Organism: Caenorhabditis elegans
Source: Gene Ontology annotations
Aspect: biological process
Evidence codes: IGI genetic interaction; IMP mutant phenotype

Any process that stops, prevents, or reduces the frequency, rate or extent of microtubule polymerization.

Genes annotated directly (6):
- ced-10 (Ras-related protein ced-10): involved in, IGI with mig-2 (happens during regulation of dorsal/ventral axon guidance) PMID:30045855
- mig-2 (Ras-related C3 botulinum toxin substrate 1;Signal recognition particle protein): involved in, IGI with ced-10 (happens during regulation of dorsal/ventral axon guidance) PMID:30045855
- unc-33 (Amidohydrolase-related domain-containing protein;Protein unc-33): involved in, IMP (happens during regulation of dorsal/ventral axon guidance) PMID:30045855
- unc-44 (AO66 ankyrin;Ankyrin-2;Trans-sialidase;UNC-44;ZU5 domain-containing protein): involved in, IMP (happens during regulation of dorsal/ventral axon guidance) PMID:30045855
- unc-5 (Netrin receptor unc-5): involved in, IMP (happens during regulation of dorsal/ventral axon guidance) PMID:30045855
- unc-6 (Netrin unc-6): involved in, IMP (happens during regulation of dorsal/ventral axon guidance) PMID:30045855

Further genes annotated to more specific terms (3):
- atx-2 (Ataxin-2 homolog;Sm domain-containing protein)
- klp-7 (Kinesin-like protein)
- ndc-80 (Kinetochore protein ndc-80)

Identifier: GO:0031115
Synonyms: down regulation of microtubule polymerization; down-regulation of microtubule polymerization; downregulation of microtubule polymerization
Parent terms: is a negative regulation of microtubule polymerization or depolymerization; is a regulation of microtubule polymerization; is a negative regulation of protein polymerization; is a negative regulation of supramolecular fiber organization
Regulates: negatively regulates microtubule polymerization
Child terms with annotated genes: negative regulation of microtubule nucleation (3)
